Organism: Caenorhabditis elegans
Source: WormEnrichr library GO Molecular Function AutoRIF
Set type: genes linked to the term through PubMed papers that mention both

Genes (15):
- avr-14 (Ig-like domain-containing protein;Neurotransmitter-gated ion-channel ligand-binding domain-containing protein)
- cav-1 (Caveolin;Caveolin-1)
- cav-2 (Caveolin-2)
- ceh-18 (Homeobox protein ceh-18;POU domain protein)
- clh-3 (Chloride channel protein;Chloride channel protein clh-3)
- dop-2 (Dopamine receptor 2)
- egl-19 (Voltage-dependent L-type calcium channel subunit alpha)
- inx-14 (Innexin-14)
- inx-22 (Innexin)
- inx-6 (Innexin-6)
- inx-8 (Innexin-8)
- inx-9 (Innexin)
- olrn-1 (G_PROTEIN_RECEP_F1_2 domain-containing protein)
- unc-2 (Voltage-dependent calcium channel type A subunit alpha-1)
- unc-7 (Innexin;Innexin unc-7)

Gene list: gap junction channel activity (GO:0005243)
